pancoast tumor
Homo sapiens, Harmonizome dataset DISEASES Text-mining Gene-Disease Association Evidence Scores

Set type: disease
Association: gene-disease associations from automated text-mining of biomedical literature
Measurement: association by text-mining

Genes (10):
UBE2K, EEF2, SLC17A5, NELFCD, NBL1, AFP, AVP, ENO2, TNFRSF1B, SMUG1
